# protein folding chaperone

Organism: Candida albicans SC5314
Source: Gene Ontology annotations
Aspect: molecular function
Evidence codes: IBA biological aspect of ancestor; IEA electronic annotation

Binding to a protein or a protein-containing complex to assist the protein folding process.

Genes annotated directly (2):
- CAALFM_C114090WA (uncharacterized protein): enables, IEA
- CAALFM_C601210WA (uncharacterized protein): enables, IEA

Genes annotated directly: enables, IBA (12):
- CAALFM_C111110CA (tubulin-binding prefolding complex subunit)
- CAALFM_C206090WA (uncharacterized protein)
- CAALFM_C300340WA (uncharacterized protein)
- CAALFM_CR09240CA (uncharacterized protein)
- HSP70 (Hsp70 family chaperone)
- KAR2 (Hsp70 family ATPase)
- LHS1 (Hsp70 family chaperone)
- SSA2 (Hsp70 family chaperone)
- SSB1 (Hsp70 family ATPase)
- SSC1 (Hsp70 family ATPase)
- SSQ1
- SSZ1 (Ssz1p)

Further genes annotated to more specific terms (11):
- CAALFM_C402780WA (chaperonin-containing T-complex subunit)
- CCT2 (chaperonin-containing T-complex subunit)
- CCT3 (chaperonin-containing T-complex subunit)
- CCT5 (chaperonin-containing T-complex subunit)
- CCT6 (chaperonin-containing T-complex subunit)
- CCT7 (chaperonin-containing T-complex subunit)
- CCT8 (chaperonin-containing T-complex subunit)
- HSP60 (chaperone ATPase)
- HSP90 (Hsp90 family chaperone)
- MSI3 (adenyl-nucleotide exchange factor)
- TCP1 (chaperonin-containing T-complex alpha subunit)

Identifier: GO:0044183
Synonyms: protein binding involved in protein folding
Parent terms: is a molecular_function
Child terms with annotated genes: ATP-dependent protein folding chaperone (19)
